Organism: Homo sapiens
Source: miEAA, GO Annotations mature

microRNAs (1):
- hsa-miR-130a-3p

microRNA set: regulation of viral life cycle (GO:1903900)
